# mitochondrial RNA 3'-end processing

Organism: Canis lupus familiaris
Source: Gene Ontology annotations
Aspect: biological process
Evidence codes: IBA biological aspect of ancestor; IEA electronic annotation

Any process involved in forming the mature 3' end of an RNA molecule transcribed from a mitochondrial genome; occurs in the mitochondrion.

Genes annotated directly (3):
- MTPAP (mitochondrial poly(A) polymerase): involved in, IEA
- PNPT1 (polyribonucleotide nucleotidyltransferase 1): involved in, IBA; IEA
- SUPV3L1 (Suv3 like RNA helicase): involved in, IBA; IEA

Further genes annotated to more specific terms (5):
- TRMT10C (tRNA methyltransferase 10C, mitochondrial RNase P subunit)
- ANGEL2 (angel homolog 2)
- ELAC2 (elaC ribonuclease Z 2)
- TRNT1 (tRNA nucleotidyl transferase 1)
- HSD17B10 (hydroxysteroid 17-beta dehydrogenase 10)

Identifier: GO:0000965
Parent terms: is a mitochondrial RNA processing; is a RNA 3'-end processing
Child terms with annotated genes: mitochondrial mRNA 3'-end processing (1); mitochondrial tRNA 3'-end processing (4)
